# protein localization to lipid droplet

Organism: Rattus norvegicus
Source: Gene Ontology annotations
Aspect: biological process
Evidence codes: IBA biological aspect of ancestor; IEA electronic annotation; ISO sequence orthology; ISS sequence or structural similarity

A process in which a protein is transported to, or maintained in, a location on or within a lipid droplet.

Genes annotated directly (4):
- Aup1 (AUP1, lipid droplet regulating VLDL assembly factor): involved in, ISS; ISO
- Prkaca (protein kinase cAMP-activated catalytic subunit alpha): acts upstream of or within, ISO
- Prkaa2 (protein kinase AMP-activated catalytic subunit alpha 2): involved in, ISS; IBA; ISO
- Prkaa1 (protein kinase AMP-activated catalytic subunit alpha 1): involved in, ISS; IBA; IEA; ISO

Identifier: GO:1990044
Synonyms: protein localisation to adiposome; protein localisation to lipid body; protein localisation to lipid droplet; protein localisation to lipid particle; protein localization to adiposome; protein localization to lipid body
Parent terms: is a protein localization to organelle
